sucrose alpha-glucosidase activity (GO:0004575)
Homo sapiens, miEAA, GO Annotations indirect mature

microRNAs (1):
hsa-miR-26b-5p
